GO term: lytic vacuole
Species: Schizosaccharomyces pombe
Database: Gene Ontology annotations
Description: A vacuole that is maintained at an acidic pH and which contains degradative enzymes, including a wide variety of acid hydrolases.
Identifier: GO:0000323
Parent terms: is a vacuole
Child terms with annotated genes: fungal-type vacuole (182); lytic vacuole membrane (114)
Aspect: cellular component
Evidence codes: IBA biological aspect of ancestor

Genes annotated directly (1):
- vps38 (phophatidylinositol 3-kinase complex subunit Vps38): is active in, IBA

Further genes annotated to more specific terms (181):
aat1 abc1 abc2 abc3 abc4 ade3 akr1 alg6 ams1 amt3 ape2 ape4 atg1 atg11 atg14 atg15 atg1801 atg1802 atg1803 atg22 atg8 atg9 aut12 avt3 avt5
bet1 bhd1 big1 bor1 bsu1 btn1 bxi1 cki1 cki2 cmt2 cnx1 cps1 cpy1 csc2 css1 cta3 ctr5 ctr6 cts2 dpp1 ear1 emp70 erm2 fab1 fig4
fnp1 fnx1 fnx2 fsc1 fur4 ggt1 ggt2 ght5 ght6 grx3 gtr1 gtr2 hfl1 hmt1 hse1 iml1 isp6 itr1 kex1 lam1 lam2 lam3 lam4 lap2 lcf2
lsb6 lvs1 meu17 meu29 mfs3 mga2 mip1 mnr2 mug86 nbr1 npc2 nrf1 pbi2 pcl1 pep12 pfa3 pfa5 pga3 pho8 pho84 pho841 pho842 pib2 pka1 pmc1
pmd1 pmp31 psd3 psp3 ptc4 ptr2 pzh1 reg1 rnf13 sea3 sec61 sft2 shu1 SPOM_SPAC1399.01C SPOM_SPAC14C4.04 SPOM_SPAC14C4.07 SPOM_SPAC15A10.06 SPOM_SPAC23C11.06C SPOM_SPAC2G11.09 SPOM_SPAC323.07C SPOM_SPAC630.04C SPOM_SPAC750.06C SPOM_SPBC1348.01 SPOM_SPBC1348.07 SPOM_SPBC15C4.06C
SPOM_SPBC1652.02 SPOM_SPBC16A3.12C SPOM_SPBC25B2.03 SPOM_SPBC405.03C SPOM_SPBC409.08 SPOM_SPBC409.18 SPOM_SPBC713.07C SPOM_SPBC8E4.03 SPOM_SPCC126.08C SPOM_SPCC1840.07C SPOM_SPCC320.05 SPOM_SPCC4B3.13 SPOM_SPCC550.08 SPOM_SPCC584.13 SPOM_SPCC70.10 sst4 stm1 str2 sut1 tco1 tre1 vac14 vac7 vac8 vam6
vba2 vcx1 vma1 vma11 vma13 vma16 vma3 vma4 vma6 vma7 vma8 vma9 vph1 vps11 vps16 vps33 vps55 vps60 vps68 vsb1 vsl1 vtc2 vtc4 wat1 wtf16
wtf21 wtf4 ypt7 ypt71 zhf1 zip2
